positive regulation of retinal ganglion cell axon guidance
Homo sapiens, Gene Ontology annotations

Any process that activates or increases the frequency, rate or extent of retinal ganglion cell axon guidance.

Identifier: GO:1902336
Synonyms: positive regulation of retinal ganglion cell axon pathfinding; up regulation of retinal ganglion cell axon guidance; up regulation of retinal ganglion cell axon pathfinding; up-regulation of retinal ganglion cell axon guidance; up-regulation of retinal ganglion cell axon pathfinding; upregulation of retinal ganglion cell axon guidance
Parent terms: is a regulation of retinal ganglion cell axon guidance; is a positive regulation of axon guidance
Regulates: positively regulates retinal ganglion cell axon guidance
Aspect: biological process
Evidence codes: IEA electronic annotation; ISS sequence or structural similarity

Genes annotated directly (1):
- ATOH7 (atonal bHLH transcription factor 7): involved in, ISS; IEA
